Gene set: Legg-Calve-Perthes Disease
Species: Homo sapiens
Database: Enrichr library DisGeNET
Set type: genes associated with a disease
Resource: https://www.disgenet.org

Genes (18):
ADAMTS2, COL2A1, COMP, COX8A, CREBBP, EP300, F5, FGB, GNPTAB, INPP5K, LPA, MTHFR, PRH1, PRH2, SERPINC1, SIL1, TRPS1, UFSP2
